# branching morphogenesis of a nerve

Organism: Danio rerio
Source: Gene Ontology annotations
Aspect: biological process
Evidence codes: IGI genetic interaction; IMP mutant phenotype

The process in which the anatomical structures of branches in a nerve are generated and organized. This term refers to an anatomical structure (nerve) not a cell (neuron).

Genes annotated directly (3):
- sema3aa (sema domain, immunoglobulin domain (Ig), short basic domain, secreted, (semaphorin) 3Aa): acts upstream of or within, IGI with ZFIN:ZDB-MRPHLNO-051129-1, ZFIN:ZDB-MRPHLNO-070613-2 PMID:17475806
- sema3ab (sema domain, immunoglobulin domain (Ig), short basic domain, secreted, (semaphorin) 3Ab): acts upstream of or within, IGI with ZFIN:ZDB-MRPHLNO-050513-4, ZFIN:ZDB-MRPHLNO-070613-2 PMID:17475806
- plxna3 (plexin A3): acts upstream of or within, IGI with ZFIN:ZDB-MRPHLNO-050513-4, ZFIN:ZDB-MRPHLNO-070613-2 PMID:17475806; IGI with ZFIN:ZDB-MRPHLNO-051129-1, ZFIN:ZDB-MRPHLNO-070613-2 PMID:17475806; IMP PMID:17475806

Identifier: GO:0048755
Parent terms: is a morphogenesis of a branching structure; part of nervous system development
